positive regulation of flocculation
Saccharomyces cerevisiae S288C, Gene Ontology annotations

Any process that activates or increases the frequency, rate or extent of flocculation.

Identifier: GO:1900735
Synonyms: up regulation of flocculation; up regulation of flocculation via cell wall protein-carbohydrate interaction; up-regulation of flocculation; up-regulation of flocculation via cell wall protein-carbohydrate interaction; upregulation of flocculation; upregulation of flocculation via cell wall protein-carbohydrate interaction
Parent terms: is a positive regulation of cell-cell adhesion; is a regulation of flocculation
Regulates: positively regulates flocculation
Aspect: biological process
Evidence codes: IGI genetic interaction; IMP mutant phenotype

Genes annotated directly (2):
- FLO8 (pseudo): involved in, IMP PMID:10591965; IMP PMID:16568252
- MSS11 (Mss11p): involved in, IGI with SGD:S000000911 PMID:15466424; IGI with SFL1 PMID:15466424
